Organism: Homo sapiens
Source: ChEA3 tissue library, hematopoietic
Content: genes co-expressed with the factor in samples of this tissue

Co-expressed genes (300):
IGIP, EPS8L1, RP11-321C24.4, AC254952.1, GOLGA7B, SNRPGP5, SP7, LYSMD3, UBE2V2, AC243734.1, AC009474.2, RP11-317B3.2, AMD1P2, CTD-3236F5.1, RP3-472M2.2, AC087762.1, NME5, SPCS2P1, PCDH10, MEGF10, OR7E104P, CDX1, RP5-1187M17.10, KRT18P21, ATP6V1E1,
RP11-802O23.4, RP11-313I2.13, RP11-573G6.2, POC5, THBS1, PPP1R12BP2, PIGT, RP11-793H13.12, TMEM187, CYP51A1P2, RP11-471G13.2, RP11-234B24.6, CD109, DNAJC8P1, TNFSF9, LSM3P3, CHRFAM7A, N4BP3, NCAM2, RP11-157J24.1, ATP6V1E1P1, UTP18, MRPL40, SUCLA2, ZBTB21,
PMS2P5, AMIGO3, MRPL13, OR9Q1, PFKFB2, RPL5P15, METTL25B, TBC1D17, TLK1, TRIP11, NKX2-2, ME1, AL592183.1, DIAPH1, CTD-2299E8.1, MDFI, PLS3, NCAM1, HNRNPA1P11, UBXN2B, ADAM9, SLC25A35, TNFRSF12A, PEX11G, B3GALNT2,
CDC42SE2, SPIN1, TSC22D2, LCN1, ZNF579, RP11-1109M24.14, CHMP3, SNRNP35, AQP12B, DENND6A, AKR1B10, MAP4K4, UROC1, NPM1P46, MICU1, STARD8, AC141586.5, WDR20, TMEM67, SUGT1P1, SIKE1, HOXD3, DCTN4, ALX3, RPL23AP16,
RP11-1281K21.10, RIN2, UTP23, TAS2R2, NOL10, RPL7P54, CFAP36, CTDSPL, UBE2V2P3, SLC2A3P4, RAMACL, FRG1DP, PCOLCE, USP6NL, AQP12A, PPP4R3A, RP11-430C1.2, IMPA1, SNIP1, TGFBR1, LYN, NET1, SUCLA2P3, IFFO1, LRRC56,
HTRA3, PCDHA14, UCHL3, RP11-550F7.1, BEST4, C2CD4D, FBXO16, ADORA2B, ZC3H11B, PTPRF, TBC1D22B, APOBEC3B, PON1, UBE2L4, MYO1B, EDIL3, PPP1CB, RCOR2, PRDM13, OR1F2P, SULF2, TAS2R38, RP11-11A9.1, NBL1, PAX2,
ARPC2, VN1R92P, RP11-7G12.2, PRAMEF10, USP9YP27, IGHVIII-67-2, CYCSP8, CT476828.1, CT476828.10, CT476828.12, CT476828.13, CT476828.14, CT476828.16, CT476828.17, CT476828.18, CT476828.19, CT476828.2, CT476828.23, CT476828.24, CT476828.25, CT476828.3, CT476828.4, CT476828.6, CT476828.9, PGAM1P9,
SPANXN3, RP11-272G22.1, AC006133.7, RP11-93K22.7, TUBB8P5, OR10J7P, CPXCR1, CST11, TAS2R4, OR2M7, FSHB, SLC20A1P1, MICF, RP11-56P9.8, RAB28P3, PNLIP, DPP3P1, MMRN1, SOX3, ASCL3, DUX4L8, NUS1, EEF1A1P40, MTND4P31, RP11-226E21.4,
ZIC5, RP11-736N17.11, RP11-118M12.1, SSU72L4, RPS27P20, CA15P2, RP11-795A2.3, VN1R34P, ADM2, ISM1, RP11-305A4.5, OR4D10, LRRTM1, RP13-26D14.2, HSD11B2, ADAM3B, ASS1, SLC9B1, DLX4, GPATCH8, GLIS2, FABP5P11, TPM4P1, LMAN1L, OR11K2P,
FRG1GP, SCARF2, FAM166AP9, SEMA3G, MBD3L4, RP11-1259L22.2, CTD-2195M15.1, TRBV25OR9-2, EBF3, CLDN19, ZC3H11A, SLC9B1P3, PIPSL, RAD21, CYP2R1, DOCK1, ATG4B, ANKRD55, MTHFR, AC092651.1, CYB5R1, SLC22A7, LRRC10, LTAP1, DUX4L20,
DUX4L22, DUX4L23, DUX4L24, SLC39A14, STAM, VWA1, RP11-852E15.1, ATAT1, DUX4L25, CH507-9B2.9, C11orf16, CLUHP5, RP11-275N1.3, HNRNPA1P32, CH507-236L23.5, RP11-848P1.9, RP11-81M19.3, CH17-264B6.3, PRDX1P1, HNRNPCP9, ATE1, RP3-445O10.1, PCYOX1L, RPL34P3, IFITM10,
RPL6P30, DBX2, EMC8, MAPKBP1, RP11-137N23.1, GIPC1, CICP7, FRG1EP, PKM, FGF20, DOK6, SCRT2, VAX2, YBX1P5, PABPC4L, RP11-497K15.1, RBM3, FRG1BP, CAPN5, HTR2A, H2AB3, RP11-64D22.5, MTCYBP31, TBX19, USP5

Transcription factor: DLX3 (distal-less homeobox 3)
